Gene list: adenylate
Species: Homo sapiens
Database: Harmonizome dataset GeneRIF Biological Term Annotations
Set type: biological term
Association: gene-biological term associations from literature-supported statements describing functions of genes
Measurement: association by literature curation

Genes (59):
- ADCY10 (adenylate cyclase 10)
- ADCY2 (adenylate cyclase 2)
- ADCY3 (adenylate cyclase 3)
- ADCY5 (adenylate cyclase 5)
- ADCY6 (adenylate cyclase 6)
- ADCY8 (adenylate cyclase 8)
- ADCYAP1 (adenylate cyclase activating polypeptide 1)
- ADCYAP1R1 (ADCYAP receptor type I)
- ADORA2B (adenosine A2b receptor)
- ADRB3 (adrenoceptor beta 3)
- AK1 (adenylate kinase 1)
- AK2 (adenylate kinase 2)
- AK4 (adenylate kinase 4)
- AK5 (adenylate kinase 5)
- AKAP5 (A-kinase anchoring protein 5)
- ATF3 (activating transcription factor 3)
- CCKBR (cholecystokinin B receptor)
- CCN1 (cellular communication network factor 1)
- CCN2 (cellular communication network factor 2)
- CCN3 (cellular communication network factor 3)
- CD55 (CD55 molecule (Cromer blood group))
- CFTR (CF transmembrane conductance regulator)
- FPR2 (formyl peptide receptor 2)
- GAL (galanin and GMAP prepropeptide)
- GALR1 (galanin receptor 1)
- GNAS (GNAS complex locus)
- GSK3B (glycogen synthase kinase 3 beta)
- HCRTR1 (hypocretin receptor 1)
- HINT1 (histidine triad nucleotide binding protein 1)
- IFIT2 (interferon induced protein with tetratricopeptide repeats 2)
- IFNG (interferon gamma)
- IL6 (interleukin 6)
- ITGAL (integrin subunit alpha L)
- ITGAM (integrin subunit alpha M)
- MAPT (microtubule associated protein tau)
- MIR142 (microRNA 142)
- MRE11 (MRE11 double strand break repair nuclease)
- NOS3 (nitric oxide synthase 3)
- NPY (neuropeptide Y)
- OPRM1 (opioid receptor mu 1)
- P2RX7 (purinergic receptor P2X 7)
- P2RY1 (purinergic receptor P2Y1)
- P2RY12 (purinergic receptor P2Y12)
- P2RY13 (purinergic receptor P2Y13)
- PPCS (phosphopantothenoylcysteine synthetase)
- PRKAA1 (protein kinase AMP-activated catalytic subunit alpha 1)
- PTAFR (platelet activating factor receptor)
- PTGDR (prostaglandin D2 receptor)
- PTGER4 (prostaglandin E receptor 4)
- PTGS2 (prostaglandin-endoperoxide synthase 2)
- RAD50 (RAD50 double strand break repair protein)
- SELENOT (selenoprotein T)
- SNCA (synuclein alpha)
- TRPV1 (transient receptor potential cation channel subfamily V member 1)
- TSHR (thyroid stimulating hormone receptor)
- VIP (vasoactive intestinal peptide)
- VIPR1 (vasoactive intestinal peptide receptor 1)
- XPO1 (exportin 1)
- YARS2 (tyrosyl-tRNA synthetase 2)
